Organism: Homo sapiens
Source: miEAA, GO Annotations indirect mature

microRNAs (33):
hsa-let-7a-5p, hsa-let-7b-5p, hsa-let-7c-5p, hsa-let-7d-5p, hsa-let-7e-5p, hsa-let-7f-5p, hsa-let-7g-5p, hsa-let-7i-5p, hsa-miR-129-5p, hsa-miR-1304-3p, hsa-miR-149-5p, hsa-miR-1976, hsa-miR-202-3p, hsa-miR-26b-5p, hsa-miR-3667-3p, hsa-miR-4268, hsa-miR-4279, hsa-miR-4284, hsa-miR-4448, hsa-miR-4458, hsa-miR-4500, hsa-miR-4722-3p, hsa-miR-5586-5p, hsa-miR-5692a, hsa-miR-610,
hsa-miR-6513-3p, hsa-miR-6727-3p, hsa-miR-6747-3p, hsa-miR-6772-3p, hsa-miR-6778-3p, hsa-miR-6890-3p, hsa-miR-8062, hsa-miR-98-5p

microRNA set: regulation of myoblast fusion (GO:1901739)
